Transcription factor: AHR (aryl hydrocarbon receptor)
Species: Homo sapiens
Database: ChEA3, ReMap ChIP-seq library
Content: genes near the strongest ChIP-seq peaks of the factor, merged over experiments

Putative targets (1452):
RNU7-14P, ZMYND8, MIR4756, BRIP1, BCAS1, ZNF217, BMP7, TBX2, BMP7-AS1, PSMD6, NACA2, LINC01999, TBX2-AS1, LINC02875, RNU6-739P, PFDN4, LINC01522, CA4, SULF2, TBX4, LINC01523, RNU6-450P, ADAMTS9-AS1, RN7SL606P, BCAS3,
RAD51C, TEX14, MIR3616, RNU6-623P, CYP24A1, PSMD6-AS1, MIR21, ADAMTS9, ADAMTS9-AS2, RNVU1-34, RNU6-497P, TUBD1, RPS6KB1, RNU1-52P, LINC00994, RNU4ATAC7P, SCARNA20, RNU6-563P, NCOA3, APPBP2, LINC02288, BCAS4, RNU1-108P, PPM1D, IRF2BPL,
PRICKLE2, CHCT1, PSMD6-AS2, DOK5, RN7SL716P, PKM, KCND3, CYP1A1, LINC01750, GRHL2, LINC01754, PARD6B, TRIM37, RNU2-58P, SYT6, PREX1, CEP15, PARP2, RPPH1, CYP1A2, MIR454, C3orf49, NPEPL1, PRICKLE2-AS2, HEATR6,
PRICKLE2-AS3, N4BP3, OLFML3, SCUBE3, MARCHF10, PARP6, SOX9-AS1, TYW2, BCAS2, CCNB1IP1, ZPLD1, USP32, H3-3B, MECOM, RNA5SP134, UNK, MIR4738, TRIM33, ATG16L2, EXT1, SYNPR-AS1, PTPRG-AS1, TMPRSS2, SCAANT1, MIR301A,
MIR4524B, TANC2, STARD10, BMF-AS1, MIR4429, CDH13, SKA2, WFDC21P, ARAP1, PRR11, TBPL2, RNA5SP429, RNU2-13P, RNA5SP85, HDHD3, VEZF1, RNU7-173P, AMIGO2, MIR554, PCED1B, RRBP1, SUPT4H1, RNY3P11, CDK5RAP3, LINC02304,
SNORD126, BCL3, KRT5, SALL4, CUEDC1, TUFT1, CDH1, SYNPR, MCCC1, RNA5SP486, MIR4669, KLF6, ATP9A, FEZF2, RNU7-195P, TNNI1, MAN2A2, SRSF1, RN7SL636P, RIPK4, SAMD12, RN7SL612P, RNU6-1048P, RNU7-92P, SAMD12-AS1,
OAS1, MIR4692, TMOD3, FBXO31, MIR635, LINC00494, RNU2-31P, RGS9, CACNG4, GPX2, PPM1E, MIR548AA2, PRR29, PRR29-AS1, LAD1, CSK, MIR4505, EDC3, BFSP1, NKILA, RIPOR3, STYX, SNORA79B, SCN4A, PMEPA1,
DSTN, MIR548C, S100A11, RNF114, KRTAP10-12, MGAT4A, LINC00881, KRT6A, BSPRY, NIBAN2, CHURC1-FNTB, CHURC1, LINC01429, AP4E1, KRT19, BANF2, TGFB2-OT1, RMND5B, CLEC3A, AKAP5, FBL, RNU2-19P, RN7SL455P, LINC02015, TOB1,
DUSP1, WIPI1, DYRK1B, NEBL, NEBL-AS1, HOXB1, RN7SL329P, PTPRJ-AS1, RN7SL672P, PRR15L, RUSF1, RNU6-813P, KRT15, PAK4, RNU6-1011P, TEX48, SLC60A1, YPEL2, TOB1-AS1, MKS1, HOXB-AS1, ODF1, RASSF3, EFNA1, HOXB2,
MAP1LC3B, CCN5, KCNK15, RN7SKP155, LPO, MIR4736, LY86, KCNK15-AS1, FES, MIR4513, MIR4492, PRMT2, RN7SKP226, MIR1266, LGALS3, MYO5C, IL16, RAB22A, ESR1, MEGF9, FOXN3-AS1, RBM47, RALY-AS1, LINC00606, SLC5A2,
RALY, WDR25, GP2, CA3-AS1, WARS1, TEX53, CAMK1, RNA5SP308, CA2, ERMP1, DNAJC22, HOXB-AS2, MAPKAPK2, RNU4-13P, LAMB1, LINC01485, MIR5694, PPCDC, TNFRSF11B, RPPH1-2P, RNF139-DT, MIR6737, INTS2, TRERNA1, CYRIB,
LRATD2, MOCS3, MIR142, RNU6-710P, DPM1, CRTC2, RNF139, CIMIP5, HOXB-AS3, PEDS1, PEDS1-UBE2V1, KRT7, STC2, PCAT1, MIR6510, FOS, ARF3, RND1, LINC02419, TMEM65, CELF3, MIR4325, WHRN, GINS2, LINC02029,
LINC00626, MIR6719, NXT1, FMOD, TSKU, KRTAP12-1, GASAL1, PLCL2-AS1, SNX27, CFAP161, CHD6, LINC02324, KCNB1, TSPOAP1, SMAD3, MIR4737, RNA5SP74, IQCJ-SCHIP1, NCOR2, SART3, LINC01348, FICD, RN7SKP69, RN7SKP33, RORC,
MIR6814, CABLES1, PSMC5, BMF, OGG1, PSMG1, TGFB2, SCIN, TIPARP-AS1, CSDE1, KCND3-IT1, CAMSAP2, NAV2-AS3, LINC02099, PVT1, MAP3K9, BCL2L2-PABPN1, MIR1204, LINC00589, ISCU, FTSJ3, RN7SL756P, TGFB2-AS1, LINC00303, LINC00635,
GATA3, RNU6-1152P, LINC02205, MIR6757, TSPOAP1-AS1, CEP55, PLEK2, GATA3-AS1, LINC01273, PPP1R3E, TLNRD1, LINC00636, PLCG1-AS1, SHQ1, LINC01214, SKAP1-AS1, MTMR4, SEPTIN4-AS1, SACK1A, CREB3L4, PLCG1, EIF4B, KLF10, HS6ST2, COX7A2,
C1QL4, USP3, ICAM2, RIIAD1, LINC02418, LINC01730, STRA6, MTMR6, RN7SL743P, HOMEZ, SLC39A1, TSPEAR, NOG, DAAM2, MIR4480, TM4SF4, BCL2L2, EFCAB10, LINC00511, KCNK5, SLC50A1, MED13, TRIO, MIR6785, DENND4B,
TNS2, MIR4514, MDP1, TIPARP, LUC7L2, SPTLC2, ACTR10, MIR4652, PPIF, AXIN2, MIR3137, PSMG4, FMC1-LUC7L2, MIR1302-5, CTHRC1, FMC1, DDX23, LINC01716, OAS3, BNIPL, TUBB2B, RNU6-12P, MYOF, PDIA5, RFX5,
TMEM268, TLCD3A, LINC01004, GLCCI1, MIR5194, PTK2, MIR10A, PITPNC1, KRT73, DHRS2, HOXB4, LINC01978, MIR8085, FGD5, LINC00322, SRGAP3-AS1, ANKRD60, PRELID3B, FAM163A, KRT72, ABHD4, KRT73-AS1, KMT2E, ACP6, TRIM41,
GPATCH1, KMT2E-AS1, NADK, RNU6-147P, MPZL3, SYPL1, MIR4638, SMIM26, MIR7976, TPX2, CHMP4A, TBC1D7, NIT2, STX16-NPEPL1, C1orf116, RNU6-929P, RDH5, STX16, UBE2H, RNU6-884P, ABAT, RNA5SP84, GALK1, WNT10B, MINDY1,
PRUNE1, C2CD4D, NEDD8-MDP1, GMPR2, NEDD8, GEMIN4, BCL9, LNCNEF, ZNF79, SLC7A13, HSF5, ZDHHC7, KIAA0513, PFKFB2, LHCGR, RNU2-10P, ZFAT, RNA5SP88, CD63, SPO11, PDILT, CTCFL, MYOCD, ANO6, FOXCUT,
LINC01431, THOC7-AS1, LINC00642, RNU6-449P, TIMP2, LINC02317, MIR4713, WDR55, ITGA7, BLOC1S1, LINC01220, RNFT1, CCDC33, MANCR, KRT71, RNFT1-DT, TGFB1I1, RAB15, HIPK1-AS1, AHSP, FOXC1, FAM193B, HIPK1, BCL2L1, ARMC3,
ZDHHC22, BACH1-AS1, AHCYL1, KRT7-AS, SIKE1, SUN1, ABALON, CEBPB, IL26, MIR4450, THOC7, MESD, RNU7-181P, WDR72, TINF2, DENND2C, RNU6-1073P, RNU6-958P, CEBPB-AS1, RN7SKP52, RN7SKP180, SPRY4, LINC00427, TMBIM1, AGAP1-IT1,
RN7SKP190, KIAA1614-AS1, PLD1, MIR6812, STARD5, PRPF6, BORCS6, LINC00963, GNGT2, MIR4729, ITGB2-AS1, HOXB5, XPO6, GLCE, KLK14, THUMPD3-AS1, SETD5, GPRC5B, CALM1, DLD, CIART, ABI3, YWHAZ, MIR634, H4C8,
P2RY6, MPZL2, TMC3-AS1, OFCC1, TMEFF1, SCNM1, TIPE2, TNNT2, TRIM7, CRB2, THOC2, LINC00964, VTRNA2-1, SAMD10, YOD1, NXPH1, SNORA24B, ACP2, LINC01476, NR1H3, RSPO2, MIR1203, SPATS2, LINC00705, SPRY4-AS1,
SPAG9, SEPTIN4, ZC3H14, UNC45A, MIR326, RNU4-22P, MCM2, RNU6-940P, TPRA1, PDE8B, SUPT5H, LINC02563, PTPN21, CHRNA1, SNORD3H, GEMIN5, RNU6-1064P, MRPL22, RNA5SP323, C6orf132, MIR8056, RNU7-6P, UBE4A, DPM3, LINC00887,
RPS16, EGLN3-AS1, CDH22, DND1, TSPAN15, KCNH6, WDR31, EBAG9, MIR645, LINC01979, ADD3, CEP295NL, SMARCD2, CASKIN2, C4BPB, MIR6825, ELOVL5, LINC00927, TSEN54, KRT86, P2RY12, PCDH1, MIR7848, AP5S1, SMIM36,
GPR37L1, RN7SL36P, RNU4-84P, SCYL3, TMED8, APH1A, PIGC, UPK2, PLEKHH1, ZNF385A, SPRYD3, RNU6-347P, ELOVL2, ELOVL2-AS1, ZNF592, TMEM229B, VPS53, TGFA-IT1, TSSK4, RN7SL698P, CADPS, SAMD15, HTR2A-AS1, C1orf54, SMARCD1,
ACSM5, ARHGAP35, ATXN1, SLC35E1, MRPS23, LINC01508, C20orf204, SEMA6C, PABPN1, LAMTOR4, ZKSCAN1, BCL9L, ASIC1, MIR455, NAV3, NTMT1, PLEC, HMGCS2, GNA13, ID2, XXYLT1-AS2, CATSPERH, RNU6-662P, VPS51, LNX2,
POLR1D, FALEC, XXYLT1-AS1, ID2-AS1, SLC25A48-AS1, RN7SL449P, LINC02075, CCDC85C, KRT74, AMIGO1, LINC02221, CDC50A, RNA5SP101, FURIN, LINC00639, MIR639, HECW2, ZFP36L1, DHX40, MRPS21, MB21D2, RNA5SP328, MBLAC1, TMX4, RNA5SP278,
ERCC4, RPRD2, DNAJB1, NKPD1, SNTN, ECM1, RNU6-600P, RNU6-487P, RBM18, PRPS1, LINC01962, MADD, PHOSPHO1, WNT1, SLCO4A1, CPM, SRP14-DT, LINC00592, MRRF, DRAIC, MIR5572, RN7SL685P, RN7SL598P, LINC02874, SRGAP3-AS4,
FKBP11, CD8A, SRP14, ARPC4, NFE2L3, PRDM15, BAG1, TEX2, MIR9-3, RAP2C-AS1, LINC01151, CHMP5, MIR633, GNAS-AS1, METTL3, RNU6-1224P, GET1, RASA2, MIER3, CLEC16A, SLC25A36, C6orf141, LINC02111, TAF6, LINC02579,
SLC11A2, MAILR, NTRK3, CNPY4, S100A10, SNORA70G, ZSWIM3, RNU6-1018P, SNORD42B, CDHR3, LINC02011, ANKDD1B, ATXN7L1, TGM1, RN7SKP249, ACOT8, RN7SL494P, TTC6, TAF1B, SLC25A24, BHLHE40-AS1, BZW2, RPL23A, UBE2V1, RNU7-52P,
VGLL4, HOXB3, B4GALT1-AS1, RAB34, HOXB6, TADA3, FOXA1, NAMPT, LINC02442, RAP2C, GXYLT2, ATP5F1E, LYSMD1, HNRNPL, SNORD4A, GRIP1, B4GALT1, PSMC6, LINC02289, ARPC4-TTLL3, ZFPL1, SEMA4D, CDCA5, UBL4B, GDF9,
RNF43, ARHGAP12, PI4KB, LINC01742, SNORD42A, RABGGTA, FNTB, TECR, SNORD4B, UQCRQ, NTRK3-AS1, ANKMY2, CHASERR, SQLE, MIR4519, MIR762HG, LEAP2, BHLHE40, AP3B2, ANKRD28, KCNN4, RNF19A, BACH1-IT2, FAM187B, TIPE3,
CLMN, RNU6-928P, ATP2B2-IT1, KRT13, ITGA3, TLCD1, CHTOP, LINC02217, GPR87, CHLSN, PIP4P2, GLDN, RNU4-91P, NEK8, DCAF13, USP35, RNU6-132P, KCTD21, TBC1D31, ANXA4, RNA5SP445, FAM174B, SNORA70E, SV2B, RNU6-281P,
GZF1, ALDH1A3, BFSP2-AS1, CDH17, STAU2-AS1, HDDC3, LINC00607, C9orf50, ZSWIM1, MRFAP1, TROAP, NCOA7-AS1, DERL1, SPARC, PROCA1, LINC01303, ABCA3, TARS2, LINC00609, NRG2, SLC17A4, RAP1B, S100A13, RN7SKP198, RNA5SP27,
RHOD, KRT18, SLC25A32, NPTN, RNU6-1283P, LINC00861, TTC39A-AS1, LINC00624, B3GNT6, DNAJC5B, MIR1293, KRT8, DPM2, S100A1, RNU6-1273P, SELENBP1, PSMD12, HM13-AS1, ITGB7, LZTS2, ATG14, CTSE, RNY1P13, EPHB3, ENDOU,
SRGAP3, FXYD6-FXYD2, GTSF1L, LINC01016, ZNF572, REPIN1, MIR4257, CXCL14, FXYD6, THUMPD3, MAL, MIR9-3HG, RNU6-1291P, CBX8, P2RY13, RNU7-20P, RN7SL261P, NID2, NIPAL2, ARRB1, DEXI, MXI1, LAPTM4B, GUCA1A, SLC6A1,
MSX2, JTB, NEMP1, NR2F2, FLG2, DAD1, ATOSA, CRADD, GPR25, JPT2, RN7SL750P, B4GALT5, ADAMTSL4, BCAR1, PGM2, CDC25B, MIR3151, GPR61, LINC02067, RNU4-89P, CENPB, NR2F2-AS1, RNU6-1001P, UBE3C, CLMAT3,
ITGB2, KPNA7, RNU6ATAC21P, RNASE4, ANG, SLC48A1, RARG, FEM1B, PSEN1, NAB2, MAPK8IP3, KLHL12, IQGAP1, PRKCB, DTX3L, C19orf33, RNU6-752P, MIR3655, MIR7159, LAPTM4A, SPATA2, NDUFA2, CA14, NSD1, MIR6754,
ADAMTS2, EYA2, RAB2B, CPA6, TOX4, RNU2-53P, LLGL2, HSPB1, PARP9, RNU6-401P, C1QBP, SCHIP1, PKP1, JDP2, ABRA, OTUD7B, TM7SF2, LINC00886, FLVCR2, TIMM50, SPATS2L, LRRC4, NRAS, IRS1, ADIPOR1,
PRRT3, MYL12A, LINC00917, PTPRF, DMRT3, HM13, KRT83, C4BPA, HARS2, DCLK3, BCL7C, MOCS1, RN7SL473P, C5orf58, LINC01291, RNU4-51P, AURKB, FAM227B, ANKRD35, DTWD1, MESP1, ABHD2, TGFBI, SNORA28, RNU6-87P,
MIR6071, MIR4658, RIDA, IK, UMOD, ZC3H10, MARCHF9, POP1, RPL41, MBTPS1, RNU1-38P, CYP19A1, LINGO4, ESYT1, RNU6-384P, RNU7-63P, MIR762, C14orf132, MIR563, RNU6-328P, MIR4296, SOX13, RNA5SP55, CYRIA, CTF1,
UBE2T, ZNF860, HARS1, BPIFB1, ZNF704, CD3G, NR2E3, ZKSCAN8, LINC00184, TFF1, RNU6-1013P, TDRD7, H2BC10, SLC27A2, RNU11-6P, MIR190A, RN7SL688P, PCNP, TIMELESS, PIGT, DICER1-AS1, TACR2, TCL1A, ARL8B, CDK4,
SNAI1, MIR6070, TCEA3, RNU6-758P, RNU6-1172P, PHB1, AP4B1, GRINA, ZNF775, KRT6C, DCLRE1B, TSEN2, KANK1, PRRT3-AS1, DICER1, KRT3, KCND3-AS1, THEM5, MRFAP1L1, RPTN, DMXL2, RNU6-94P, RNU4-25P, H3C8, ABCA1,
DEFB119, LINC00519, DYRK2, GPR139, LINC01271, IPPK, CD3D, MIR5580, VILL, ZSWIM8, ATP2C2, RNA5SP189, MLPH, CACNG5, NHLH2, RPAIN, NUP88, MYL12B, RHEX, ATP8B4, GSC, RNU6-1062P, STMN3, RN7SL266P, MIR6887,
USP10, RTEL1, RAD23B, FXYD3, ANXA9, LINC01354, SNORD1A, RNU6-518P, ANKRD50, RNVU1-32, TRAPPC14, SLC24A1, INTS14, SNORD1B, MIR3921, JUP, SPPL2A, SEMA5B, SLC35H1, ITGB4, MRPS10, LTA4H, RTEL1-TNFRSF6B, ADNP, ADNP-AS1,
ZHX2, ADCY6, MIR4776-1, LETMD1, BRPF1, LINC01270, MT-ND1, XBP1, MT-TI, PIKFYVE, MT-TQ, MT-TM, KIDINS220, MT-TL1, MT-ND2, CAVIN4, SLCO4A1-AS1, IDH1, CHCHD1, LINC00479, PCF11, RN7SKP74, MIR6502, SPIN1, LINC00112,
ADGRF1, LINC00365, IRF3, PELATON, LINC00572, SASH3, LINC01515, MT-TW, RN7SL600P, SYT12, LEO1, RNU6-430P, MT-TA, MT-TN, SLC12A9, SNORD1C, MT-TC, MT-TY, MT-CO1, RNU7-46P, KRTAP12-2, SIPA1L1, MIR5093, PRMT1, RNU6-145P,
LINC02044, GPR84, LINC00111, TMEM107, LRRC74A, ZBBX, GATA2, SNHG16, LINC01711, CPB2, ANGEL1, RNU4ATAC15P, LINC02195, PRSS22, RNU6-1093P, RNY4P25, GPD1, DRC2, PDZD7, BCL2L12, MT-TS1, MT-TD, MT-CO2, RNU5A-1, SHANK2-AS3,
RN7SL659P, GATA2-AS1, POLD4, MEG3, SFXN3, LCA5L, SH3BGR, ZBTB46, CD68, FCMR, MT-TK, WWP1, MT-ATP8, MIR3173, SOX2, MT-ATP6, PXN, CCDC26, TSPAN14, LURAP1L, RDH10-AS1, DSP, MIR4713HG, CLDN22, CCDC81,
NAMA, TMUB1, FASTK, INSIG1, CCDC170, SOS2, MIR6508, KMT2A, ESPL1, PNPO, MT-CO3, IER5, RNA5SP200, SETD1A, ACY3, SP2-AS1, RNU6-1175P, PIP5KL1, SLC6A1-AS1, KCNMB1, SNORA67, CTSZ, CA12, SP1, LINC02584,
MT-TG, BTG2, MT-ND3, CHD8, EPHB4, GSTM3, CSF1, AQP3, PDP1, DGAT2, RN7SL132P, MAN1A2, FER1L6, BTG2-DT, S100A14, SNORD10, MT-TR, RN7SL66P, H2BC21, EGOT, AGAP3, IL31RA, MT-ND4L, RAB30-DT, RN7SKP87,
EIF5, MIR6076, TBX10, MIR2392, RNU6-63P, MIOS, NNAT, RAB30, SNORA3C, MIR4488, CERNA1, RN7SL398P, C1orf56, LINC00297, LRRC10B, CDH26, LINC00052, H2AC20, MT-ND4, CLDN24, PIK3R1, MIR548AC, CAMK2G, ATOH8, CERS2,
CCDC142, LSR, JAML, MT-RNR2, YIPF3, TTC31, RTRAF, TM4SF18, FAIM2, RN7SL800P, GNAI3, GPRC5A, ABCA6, RHPN2, MT-TV, KLHL6, HSDL1, DNAAF1, RPL35A, LINC01694, KRT2, MIR4701, LINC01937, ZBP1, LINC01550,
LYPLAL1-DT, KLHL36, CYGB, LYPLAL1, MSI2, SNORA38B, RMND1, CREBRF, SNORA48, GDF11, RNU6-507P, RNU6-608P, RNA5SP192, DCPH1, BMP4, KLHL25, MPDU1, MAP3K20, MILR1, TUBB1, BOLA1, H2AC21, LINC00316, LINC01792, RNU6-454P,
GNB5, NFKBIA, SRP54-AS1, TM9SF1, JPH2, SRP54, MBNL3, ADARB1, LHX4, CFAP119, CCDC169, CCDC169-SOHLH2, FILIP1L, CRNN, SNORA1B, ARID5B, MIR614, TMEM245, SIVA1, HOTAIR, CHKA, LINC01327, TXNIP, AGAP2, RN7SKP92,
RNF40, OSR2, AZGP1, SPATA25, CYB561D1, NXNL2, CSTPP1, PLXND1, SGCA, MMD, GSTM4, FCF1, AREL1, RPS10P7, FAM186B, RNU6-1003P, HOXC-AS3, HOXC10, MT-TH, LINC02026, COX6C, RAPGEF3, PPP4C, MT-TS2, PYM1,
ADD3-AS1, HOXC6
